Set: merrf syndrome
Species: Homo sapiens
Database: Harmonizome dataset DISEASES Text-mining Gene-Disease Association Evidence Scores
Description: OMIM mapping confirmed by DO. [SN]. (Human Disease Ontology, DOID_310)
Set type: disease
Association: gene-disease associations from automated text-mining of biomedical literature
Measurement: association by text-mining

Genes (26):
- TK2 (thymidine kinase 2)
- DARS2 (aspartyl-tRNA synthetase 2, mitochondrial)
- NPTX2 (neuronal pentraxin 2)
- TFAM (transcription factor A, mitochondrial)
- TWNK (twinkle mtDNA helicase)
- PFKFB3 (6-phosphofructo-2-kinase/fructose-2,6-biphosphatase 3)
- GDAP1 (ganglioside induced differentiation associated protein 1)
- VDAC1 (voltage dependent anion channel 1)
- CA8 (carbonic anhydrase 8 (inactive))
- PHB1 (prohibitin 1)
- HK2 (hexokinase 2)
- ACO2 (aconitase 2)
- MFN2 (mitofusin 2)
- POLG (DNA polymerase gamma, catalytic subunit)
- MMP1 (matrix metallopeptidase 1)
- PFKM (phosphofructokinase, muscle)
- MAP4 (microtubule associated protein 4)
- AHSG (alpha 2-HS glycoprotein)
- TAP1 (transporter 1, ATP binding cassette subfamily B member)
- GPX1 (glutathione peroxidase 1)
- MMP14 (matrix metallopeptidase 14)
- MAP2 (microtubule associated protein 2)
- CAT (catalase)
- SLC2A1 (solute carrier family 2 member 1)
- TNFSF10 (TNF superfamily member 10)
- AKT1 (AKT serine/threonine kinase 1)
